Organism: Caenorhabditis elegans
Source: WormEnrichr library Coexpression Predicted GO Biological Process 2018
Set type: genes predicted for the term from their co-expression with genes already linked to it

Genes (200):
aat-3, aat-5, abts-3, ace-2, acr-5, aex-3, amt-3, apa-2, B0198.3, bug-1, C24A8.6, cab-1, cam-1, camt-1, ccb-1, cdka-1, ceh-14, ceh-24, cfi-1, cha-1, che-3, ckk-1, ckr-2, cls-3, cpna-4,
cpna-5, cst-2, daf-1, daf-2, daf-3, daf-37, daf-4, daf-8, dep-1, dgk-1, dkf-2, dop-1, dop-2, dop-5, dop-6, dyn-1, dys-1, eat-4, egl-10, egl-19, egl-2, egl-21, egl-3, egl-4, egl-8,
elks-1, F10E7.9, F10G7.10, F21D12.3, F54C9.7, frm-3, gap-1, gar-2, gbb-1, gbb-2, gcy-15, gcy-7, glc-3, gpa-7, gpb-1, gpcp-1, grk-2, hda-4, hif-1, ida-1, ist-1, jac-1, jnk-1, jph-1, K09E9.4,
K11H12.9, kcc-2, kin-1, klu-2, kpc-1, lad-2, let-765, lgc-31, lgc-39, lgc-46, lgc-50, lgc-56, lin-14, lin-2, lin-59, lrch-1, lrk-1, lrp-2, M03C11.1, madd-2, magi-1, mapk-15, marc-5, mca-3, mdt-15,
mef-2, mgl-2, mgl-3, mml-1, mnk-1, mtm-3, myrf-2, nca-2, ncx-4, nhr-6, nkb-1, nlg-1, npr-14, npr-3, nsf-1, nurf-1, olrn-1, par-1, pck-1, pde-1, pde-2, pde-3, pde-4, pde-6, pdfr-1,
phkb-1, pkc-1, plc-1, plx-1, plx-2, ptl-1, ptp-3, qui-1, rab-3, rbc-1, rbf-1, rga-6, rimb-1, rpm-1, sea-2, ser-3, set-16, shn-1, slo-1, sma-9, spc-1, ssl-1, sta-1, sup-37, syd-1,
syg-1, tax-6, tbc-17, tbc-8, ten-1, tmc-1, tol-1, tom-1, tpa-1, trk-1, trp-2, tub-2, twk-39, tyra-3, ubc-17, ubc-21, ubc-8, unc-10, unc-103, unc-104, unc-13, unc-14, unc-16, unc-18, unc-2,
unc-26, unc-31, unc-32, unc-33, unc-34, unc-36, unc-41, unc-44, unc-49, unc-51, unc-53, unc-64, unc-7, unc-70, unc-73, unc-77, unc-79, unc-80, unc-9, vab-1, vps-50, zag-1, zfh-2, zfp-1, zoo-1

Gene list: regulation of BMP signaling pathway (GO:0030510)
